Organism: Homo sapiens
Source: Harmonizome dataset TargetScan Predicted Conserved microRNA Targets
Set type: microRNA
Association: target gene-microRNA associations predicted using conserved miRNA seed sequences
Measurement: association by computational motif search

Genes (1038):
IL20, GTF2H2, MAML1, BMPER, NFKB1, HOPX, VNN1, SLCO2A1, SWAP70, ATP6V0A2, APOB, DTWD1, NRBP1, LAMP1, PIK3R4, ANKRD2, HMGB2, RNF141, NFXL1, NKD1, PLXNA1, TSHZ3, IRS2, TOB1, DAPP1,
TSGA10, THAP2, MYT1L, CPNE4, ZDBF2, NUP205, MYOG, SH2B3, RBMS1, GPM6B, TOP1, CPEB3, CDK2AP2, KCNT2, MBTD1, SYNM, TCF21, PCF11, RUFY1, NAP1L5, TBCC, EXOSC1, SLC7A7, F13A1, TMX3,
XYLT1, G6PC1, TIAM1, BORCS7, SCCPDH, ZNF740, PDE6H, DNMT3B, SVEP1, CHODL, KTI12, ZMYM5, YAP1, TDP2, FAM135A, CAPZA1, POLR3E, RAB39A, PDCD10, AKAP11, ARL6IP6, KCTD4, PAIP1, C8orf44-SGK3, RAC1,
HEPACAM2, SGK3, CRYL1, GABRA2, MCM7, MAP7D2, PPARD, ZCCHC3, C7orf57, CNTRL, CNIH4, VGF, CABCOCO1, NUCKS1, SIPA1L2, EAF1, DIAPH1, HNRNPC, ISY1, CTNNA2, RAB40B, TAF4, EYA3, MAFB, ARHGEF26,
FBN2, ZBTB26, CAP2, SLC35B2, CSNK1D, TDRD6, B3GALNT1, PLCH1, ATP11C, ZCCHC8, NIPA1, GAS7, FBXW11, NHSL1, DPY19L1, PUS10, MEIS2, MARS2, PHF3, NRIP1, TRERF1, SOWAHA, ABHD17C, SPATS2L, CD302,
PBX3, LY75-CD302, ARL17A, KMT2E, RPAP3, GLYR1, GOLGA2, PAPLN, FLT3, SRSF4, PTER, LTBP2, CLEC3A, PRRG1, ARMC8, ZMYM1, USP9Y, MAP3K20, HERC3, SNAPC3, NOX1, KDM7A, CHFR, PMP2, AP1S2,
NFAT5, SURF4, B3GNT5, KCNIP4, SNX4, SLC16A6, GOSR1, WASL, TOX3, STRN3, SPG21, SEC61A1, EPB41L2, HNRNPA3, DROSHA, CHRDL1, FOXJ3, PRORP, GLRA2, DSG2, N4BP2, B4GALT6, SOAT1, CCND2, ADD3,
SORBS2, OPTN, LRP1, DSP, HELZ, STK38L, WDFY3, ST18, CDC27, TSC1, TCEAL8, MSI2, LONRF1, SAXO6, PKN2, OSBPL3, ANKEF1, JUND, C1orf56, YTHDC1, ZMAT3, FAM3D, SEMA3A, DESI2, ZNF862,
PIM2, RAB6A, CYTH1, STIM1, CYP26B1, ACADSB, TM7SF3, NAP1L4, USO1, GPAT4, RRM2B, NDUFB5, FBXL17, EML6, KTN1, ZBTB44, NF1, FMNL2, PTMA, LRP1B, SPCS2, SLC7A1, KCTD12, SLC38A1, YBX3,
OSBP2, LIN7C, PRIM2, HNRNPF, DCAF8, MTHFD2, RB1, UBQLN2, LRRC42, PIP4K2C, PAPPA, RRAS2, PGM5, ZNF407, ZNF260, SPATA6L, RALGAPA2, CBLB, PPARGC1B, BMPR2, TGIF2, IQCJ-SCHIP1, SCHIP1, TTC28, NAA50,
ZNF704, SKAP2, PRKAR1A, BIVM, ZFP82, OTUD6B, C11orf87, CORO1C, RNF13, CNTN4, APBB2, AGO4, IRF2BPL, PLS3, OSBPL10, EXOC5, ANK2, PLAAT3, POLQ, UHMK1, ALKBH5, LRRN1, AGPS, KATNBL1, NFATC1,
TAT, CCDC186, DNAJC18, SNX13, OSBPL11, DNAAF9, AFF1, DMTF1, SUMO2, COG3, TRIP13, SRPK2, GCNT4, CCP110, TMEM185A, GRIA4, CGGBP1, IPPK, VEGFA, C1GALT1C1, LMO3, GCLM, ASB7, BTG1, CCDC25,
RFLNB, GAR1, KLF9, KCNS2, ZNRF3, FUT4, USP34, NBR1, GRM5, STX3, RBBP6, GZF1, ZDHHC13, SERTAD2, PHF20L1, SAMD5, PSMA5, ZNF319, JAM3, GALNT7, SETD3, CRIPT, SCAF4, CEP20, RNF43,
LRRC8B, CD44, GATA2, TSPYL4, CDH11, GABRB3, SMAD5, APC, GALNT16, ZNF646, TTLL7, FMN1, CC2D2B, ZBTB43, SLC6A6, SRSF1, MTCH2, SMIM14, PDAP1, ZC3H6, ARHGAP23, AMFR, KIF1B, WASF1, YWHAZ,
MEF2C, KMT2D, GAREM1, CSRNP3, MIA2, H3-3A, SPTBN1, CHD6, GRIA1, SLC30A6, LMAN2, CAMKV, GPR6, RPF1, STX12, IP6K2, C18orf63, AKAP12, SLC12A6, ORC6, MLANA, PDXDC1, ATXN1L, FGFR1, LUC7L3,
PLAGL2, PRKCA, MAN1C1, PDPR, FBXL20, AUTS2, SEH1L, PEAK1, MYLK, PCGF5, OLFM3, NT5DC3, CELF1, UBAP1, ZNF280B, CBLN1, SEPTIN11, THSD7A, DLST, CSGALNACT1, SFTA3, C2orf42, CLTCL1, CEBPA, FLCN,
HOXB9, ATP2A2, AAK1, PPIL4, TRAPPC3L, MKNK2, SERINC5, DDX42, TSPOAP1, ORC5, CNNM4, PHIP, PPP3CA, APBB1IP, SECISBP2L, PIP4P2, AP4E1, PUS7, MOSMO, ZFX, GALK2, BMP6, BIRC5, PPM1A, PPP1CB,
ZC3HAV1, CHST1, ITGAV, IGSF3, CHM, SYNE1, PTAR1, ETS1, VAMP7, MYEF2, TNIP1, CHUK, FKBP4, CPEB2, ALDH1B1, DST, SAMTOR, ANKLE2, UBR5, CLASP1, ANK3, PRDM1, PLP1, NRN1, MEX3C,
GABARAPL1, GCNT1, GGA3, CLINT1, AMER1, PEX5L, ZFP14, KLHDC10, FZD4, USP30, TENM1, ZNF618, PDE7B, SMARCAD1, ME1, ICE1, TOX, KLHL27, PAQR8, HIGD1A, ENC1, LHX1, ABCA2, FLI1, WLS,
SEPTIN9, TXLNG, EIF4E, CYFIP2, KLHL15, COPS2, HAPSTR1, KLF5, ABHD5, SREK1IP1, TUFT1, AP3D1, PTAFR, SPOPL, PPP3R1, SMC6, ACSL4, SEMA4D, BEND6, AMMECR1, ENTPD4, INSR, RORA, SLC71A2, POLB,
LUZP2, AGFG1, ARHGAP35, NSD2, NCOA3, RELN, EGR4, C8orf88, TMBIM6, CAMK2B, ARHGAP24, TOB2, ZNF654, COL5A2, IGDCC4, JMY, GMIP, MTURN, YY1, ZSCAN25, DSG3, THAP11, FAM43A, CUL3, RBL2,
BANP, PTPN23, MIDEAS, CCDC6, STBD1, HSF2, RBM38, NPTX1, CRK, BSN, BAAT, UBP1, RHOQ, DUSP7, KLHL13, SLC38A9, CDK12, ZBTB39, MEF2A, GSKIP, LRRTM4, ZNF507, U2AF2, MIER1, PXDC1,
HIRA, VSNL1, UBAC2, KDSR, PCDH18, UBE3A, SPTSSA, ANKRD11, SOCS6, UNC5C, TRIM2, GAB2, FBXO30, WDR72, ARMCX3, MAFA, RAPH1, GID4, LBR, MN1, TAOK1, COG5, PPP2CA, STYX, MTF1,
EGR3, CAV1, ABHD2, FGF5, FBRSL1, KDM4A, TEX261, HNRNPDL, KLF6, STARD13, MFNG, SNAP23, ARHGAP39, THRAP3, SOX1, KLF11, FBXL19, NMT2, MACROH2A1, TMEM154, SOBP, PJA2, PEX13, UBXN4, SEMA3E,
SYT11, RAB35, NFIA, GPN1, PSMD5, FOXP1, MARCHF3, RBBP4, XRN1, UNC80, IMPG2, MED26, UBE4B, PTPN11, TC2N, RICTOR, FIGNL2, PIK3R1, ZFP36L1, WIPF3, RNF182, KANSL1L, SSR1, SULF2, NRXN3,
ERBIN, PUM2, SAYSD1, TBC1D1, ACSL3, BAZ1A, CD2AP, GPR61, ANKRD50, BRWD3, WDR26, GRIA2, CD200R1L, SF3A3, OTUD3, TMOD3, ZC3H12C, DCLK3, VCF1, PTGER3, OSBPL6, TMEM248, SLC12A2, MYB, MINK1,
GABRA1, ZBTB6, ATG2B, MIP, CALM1, LTN1, CAMK2A, PRKD3, SESN2, CACUL1, PLXNA2, ARHGEF7, FRMD6, TRIO, CUL5, SLC22A23, AP3M2, PPP1R12C, GFPT2, CNTNAP2, SMOC2, SRSF6, DDX3Y, DIP2C, YWHAE,
PRDM4, VAPA, CBFA2T2, UBTD1, ABCA5, ZBTB38, SUZ12, MBNL1, MICAL3, PWWP3B, BAZ2A, PIK3AP1, MLX, RFFL, PLA2G12A, ARHGAP42, BCL6B, APPL1, KCNJ16, PKNOX1, PLEKHA6, CARM1, ADCY3, UBR1, HMGB1,
NR3C2, DDX3X, MCTS1, MACO1, ZFP30, IKZF4, TSHZ2, TTC39C, RAB9B, USP12, MTUS2, TIMP3, SEC31B, LMLN, SENP6, SNX1, NACC1, REV3L, DNAJC21, RASL12, SSH2, MYO1C, RAB1A, ZMPSTE24, USP7,
MAFG, MAP3K2, KDM5A, CHL1, HECTD4, LNX2, NCAN, RERE, ADAR, CMIP, SLC6A15, G0S2, GALNT18, STK35, RASSF8, PRPF40A, SGTB, HECTD1, TCF7L2, ADIPOQ, GNAI3, SPRY3, TRAK2, GRIN3A, CTCFL,
PALM2AKAP2, AGPAT3, CLTC, ELAVL1, DPP10, RUNX1, ERF, RNF111, HIPK3, VSTM2L, IPCEF1, SEPTIN2, DDX17, LPIN1, PCDH19, CHURC1, CUX1, EPCIP, ACVR2B, RABL3, POLR1F, SP1, EVI5, MYSM1, SIN3A,
FMOD, SH3KBP1, MAP10, SETD1B, SDC1, CD200, MAGT1, NRG2, LCORL, PRR12, CREBRF, PARVA, NDC1, LRCH1, SOX6, DNM3, TANC2, ELAVL3, SYT14, USP9X, ANTXR2, ZDHHC21, LONRF2, ERBB4, ARID2,
GPATCH8, ATRX, NOL4L, TARDBP, SP3, DPYSL2, RPS6KA6, ARID3B, USP47, CTDSPL2, FAM76A, PSD2, ELL2, NAPG, KL, ODR4, PCDHGA8, PCDHGA2, PCDHGA3, PCDHGA1, PCDHGA6, PCDHGA7, PCDHGA4, PCDHGA5, PCDHGB2,
PCDHGB1, PCDHGB7, PCDHGB6, PCDHGB5, PCDHGB4, FRMPD4, RDH10, PCDHGA11, PCDHGA12, HMG20A, PCDHGB3, PCDHGA10, KCNC4, PCDHGC3, PCDHGC4, PCDHGC5, PCDHGA9, EPB41L4B, SP8, CNOT6L, ATP8A1, SLC26A7, ELOVL7, DHDDS, EBF3,
NDFIP1, TET3, CBL, DYRK1A, ARK2N, PAFAH2, SYNPO2, CAMK2G, EBF1, LRATD2, USP31, ITPKB, TMEM25, SIM2, SNX30, KIF21B, POP4, FGF2, GFPT1, CELF2, ESR1, TMEM255A, SLAIN2, ZFTA, TUSC2,
SHE, SBNO1, PPP1R9A, SLC5A7, GIGYF2, CDS1, VGLL3, AEBP2, RUNX1T1, ESRRA, KCNQ5, VTI1A, TLCD5, NEDD4L, APPBP2, ATP1A2, YES1, AMOT, OXSR1, ZNF275, MAP7, JCAD, SLC7A2, PLEKHH1, CASK,
HAPLN1, DNAL1, MAPK1, WWC2, SPAG9, ZFAND5, FARP1, MAP2, MAF, FAR1, PPM1F, RIMKLA, RNF125, CBX5, MACC1, KIF24, RAB2A, CACNA1C, TSTD2, LDB3, ONECUT2, DCUN1D3, TMEM135, SMAD9, DNAJC27,
PURB, STN1, RASGRF1, ATG9A, USP46, PHF19, RAPGEF6, TULP4, MAST4, PLAG1, ZNF664, EPM2AIP1, TLCD4, CTTNBP2NL, OPRK1, KPNA4, FAM117B, OTULINL, EEF2K, CHST6, FAT3, RELT, ATRNL1, STRN, NR4A3,
BCAT1, GPR107, CYLD, PPARA, INO80D, ARB2A, CHIC1, DDHD1, RAB8B, LIN54, GNB4, RIPOR2, RAB14, ZEB2, ADAMTS5, ENY2, DPY19L4, SHANK2, WNK3, IGF1, NANP, SLC5A3, HYCC2, DOK6, VPS53,
CAMTA1, IL6ST, MBNL3, JADE1, NFIB, CABLES1, ADAMTS15, MKLN1, ALDH1L2, CLCC1, VSIG10, NDFIP2, TBC1D20, GSK3B, GALNT10, GATAD2B, TRAF6, MEAK7, GOPC, ZBTB46, TRIM66, BEND3, NRP2, FNDC3B, BRIP1,
HOOK3, NUFIP2, MTMR3, SAMD4A, SSX2IP, ZNF148, CHD5, MTDH, MCTP2, AGO1, SMC1A, RPS6KA3, RALGPS1, IGF1R, FOXN3, HIC2, FBXW2, CAPRIN1, PANK1, PDE4D, ADGRL1, MAP3K13, NANOS1, TNRC6B, TMEM164,
THRB, PEG10, KPNA1, TCF4, ZDHHC3, TMEM178B, PPP1R3B, SGMS2, LGALS8, STK4, GFRA1, DIXDC1, COL4A4

Set: hsa-miR-548p
microRNA 548p. microRNAs (miRNAs) are short (20-24 nt) non-coding RNAs that are involved in post-transcriptional regulation of gene expression in multicellular organisms by affecting both the stability and translation of mRNAs. miRNAs are transcribed by RNA polymerase II as part of capped and polyadenylated primary transcripts (pri-miRNAs) that can be either protein-coding or non-coding. The primary transcript is cleaved by the Drosha ribonuclease III enzyme to produce an approximately 70-nt stem-loop precursor miRNA (pre-miRNA), which is further cleaved by the cytoplasmic Dicer ribonuclease to generate the mature miRNA and antisense miRNA star (miRNA*) products. The mature miRNA is incorporated into a RNA-induced silencing complex (RISC), which recognizes target mRNAs through imperfect base pairing with the miRNA and most commonly results in translational inhibition or destabilization of the target mRNA. The RefSeq represents the predicted microRNA stem-loop. [provided by RefSeq, Sep 2009] (NCBI Entrez Gene Database, 100302288)
Link: http://www.targetscan.org/cgi-bin/targetscan/vert_70/targetscan.cgi?mirg=hsa-miR-548p
